Organism: Candida dubliniensis CD36
Source: Gene Ontology annotations
Aspect: biological process
Evidence codes: IEA electronic annotation

Genes annotated directly: acts upstream of or within, IEA (4):
FUM12 ADE1 ADE13 ADE12

GO term: fumarate metabolic process
The chemical reactions and pathways involving fumarate, the anion of trans-1,2-ethenedicarboxylic acid, the diastereoisomer of maleate. It is a key intermediate in metabolism and is formed in the TCA cycle from succinate and converted into malate.
Identifier: GO:0006106
Synonyms: fumarate metabolism
Parent terms: is a dicarboxylic acid metabolic process
